Tau Spreading
Homo sapiens, Enrichr library Enrichr Users Contributed Lists 2020

Set type: gene lists contributed by users
Resource: https://maayanlab.cloud/Enrichr

Genes (11):
- AHCYL1 (adenosylhomocysteinase like 1)
- BMP2K (BMP2 inducible kinase)
- DSP (desmoplakin)
- DTX3L (deltex E3 ubiquitin ligase 3L)
- ECM2 (extracellular matrix protein 2)
- GNA11 (G protein subunit alpha 11)
- MARVELD1 (MARVEL domain containing 1)
- PKP2 (plakophilin 2)
- RARRES2 (retinoic acid receptor responder 2)
- STRN4 (striatin 4)
- TNFAIP3 (TNF alpha induced protein 3)
